Organism: Homo sapiens
Source: Harmonizome dataset DisGeNET Gene-Disease Associations
Set type: disease
Association: gene-disease associations curated from genetic association studies
Measurement: genetic association by data aggregation from genome-wide association and other genetic association studies

Genes (13):
DICER1, EWSR1, HES1, HEY1, KEAP1, KMT2D, LIN28A, NES, NOTCH2, PMS2, PON1, PTCH1, SMO

Gene set: Medulloepithelioma
Link: https://www.disgenet.org/browser/0/1/0/C0334596
